Set: DG(16:0/0:0/22:4n6)
Species: Homo sapiens
Database: Harmonizome dataset HMDB Metabolites of Enzymes
Link: http://www.hmdb.ca/metabolites/HMDB56028
Set type: metabolite
Association: protein-metabolite associations by manual literature curation
Measurement: association by literature curation

Genes (108):
- PRKD2 (protein kinase D2)
- DGKH (diacylglycerol kinase eta)
- PRKCQ (protein kinase C theta)
- CDC42BPA (CDC42 binding protein kinase alpha)
- ARHGAP45 (Rho GTPase activating protein 45)
- CIT (citron rho-interacting serine/threonine kinase)
- PLCG2 (phospholipase C gamma 2)
- PGS1 (phosphatidylglycerophosphate synthase 1)
- PLPP1 (phospholipid phosphatase 1)
- PLCG1 (phospholipase C gamma 1)
- LPL (lipoprotein lipase)
- SGMS2 (sphingomyelin synthase 2)
- DGKD (diacylglycerol kinase delta)
- MOGAT2 (monoacylglycerol O-acyltransferase 2)
- PNLIPRP3 (pancreatic lipase related protein 3)
- PLCH2 (phospholipase C eta 2)
- CHPT1 (choline phosphotransferase 1)
- RAF1 (Raf-1 proto-oncogene, serine/threonine kinase)
- KSR1 (kinase suppressor of ras 1)
- DGAT2 (diacylglycerol O-acyltransferase 2)
- PRKCA (protein kinase C alpha)
- MOGAT3 (monoacylglycerol O-acyltransferase 3)
- DEF8 (differentially expressed in FDCP 8 homolog)
- DAGLB (diacylglycerol lipase beta)
- UNC13A (unc-13 homolog A)
- CDS1 (CDP-diacylglycerol synthase 1)
- AGK (acylglycerol kinase)
- PLCE1 (phospholipase C epsilon 1)
- PRKCH (protein kinase C eta)
- LIPF (lipase F, gastric type)
- RASSF1 (Ras association domain family member 1)
- CDC42BPB (CDC42 binding protein kinase beta)
- VAV2 (vav guanine nucleotide exchange factor 2)
- PCYT1A (phosphate cytidylyltransferase 1A, choline)
- PNPLA3 (patatin like domain 3, 1-acylglycerol-3-phosphate O-acyltransferase)
- GAL3ST1 (galactose-3-O-sulfotransferase 1)
- PRKCE (protein kinase C epsilon)
- PLEKHM1 (pleckstrin homology and RUN domain containing M1)
- DAGLA (diacylglycerol lipase alpha)
- TRPC3 (transient receptor potential cation channel subfamily C member 3)
- ROCK1 (Rho associated coiled-coil containing protein kinase 1)
- STAC3 (SH3 and cysteine rich domain 3)
- ARHGEF2 (Rho/Rac guanine nucleotide exchange factor 2)
- ARHGEF28 (Rho guanine nucleotide exchange factor 28)
- PLEKHM3 (pleckstrin homology domain containing M3)
- PITPNM1 (phosphatidylinositol transfer protein membrane associated 1)
- PLCB2 (phospholipase C beta 2)
- PRKCD (protein kinase C delta)
- PLPP2 (phospholipid phosphatase 2)
- KSR2 (kinase suppressor of ras 2)
- VAV3 (vav guanine nucleotide exchange factor 3)
- DGKK (diacylglycerol kinase kappa)
- PLPP3 (phospholipid phosphatase 3)
- DGKI (diacylglycerol kinase iota)
- AWAT2 (acyl-CoA wax alcohol acyltransferase 2)
- PNPLA4 (patatin like domain 4, phospholipase and triacylglycerol lipase)
- ROCK2 (Rho associated coiled-coil containing protein kinase 2)
- PLCD4 (phospholipase C delta 4)
- LIPC (lipase C, hepatic type)
- ARHGAP29 (Rho GTPase activating protein 29)
- RAPGEF2 (Rap guanine nucleotide exchange factor 2)
- LIPG (lipase G, endothelial type)
- PRKD3 (protein kinase D3)
- PNLIPRP1 (pancreatic lipase related protein 1)
- DGKG (diacylglycerol kinase gamma)
- BRAF (B-Raf proto-oncogene, serine/threonine kinase)
- PRKCI (protein kinase C iota)
- DGKA (diacylglycerol kinase alpha)
- MYO9B (myosin IXB)
- PLCH1 (phospholipase C eta 1)
- DGAT2L6 (diacylglycerol O-acyltransferase 2 like 6)
- TRPC7 (transient receptor potential cation channel subfamily C member 7)
- PLCD1 (phospholipase C delta 1)
- DGKE (diacylglycerol kinase epsilon)
- ARAF (A-Raf proto-oncogene, serine/threonine kinase)
- SGMS1 (sphingomyelin synthase 1)
- PLCD3 (phospholipase C delta 3)
- RASGRP4 (RAS guanyl releasing protein 4)
- CEL (carboxyl ester lipase)
- PRKCB (protein kinase C beta)
- PLCZ1 (phospholipase C zeta 1)
- CDS2 (CDP-diacylglycerol synthase 2)
- DGKB (diacylglycerol kinase beta)
- PLCB1 (phospholipase C beta 1)
- PRKCZ (protein kinase C zeta)
- DGAT1 (diacylglycerol O-acyltransferase 1)
- PNLIPRP2 (pancreatic lipase related protein 2 (gene/pseudogene))
- PNLIP (pancreatic lipase)
- UNC13B (unc-13 homolog B)
- GMIP (GEM interacting protein)
- RASGRP1 (RAS guanyl releasing protein 1)
- PLCB4 (phospholipase C beta 4)
- CDC42BPG (CDC42 binding protein kinase gamma)
- TNS2 (tensin 2)
- DGKQ (diacylglycerol kinase theta)
- TRPC6 (transient receptor potential cation channel subfamily C member 6)
- PNPLA2 (patatin like domain 2, triacylglycerol lipase)
- AWAT1 (acyl-CoA wax alcohol acyltransferase 1)
- UNC13C (unc-13 homolog C)
- LIPE (lipase E, hormone sensitive type)
- AKAP13 (A-kinase anchoring protein 13)
- PRKCG (protein kinase C gamma)
- MOGAT1 (monoacylglycerol O-acyltransferase 1)
- PLCB3 (phospholipase C beta 3)
- CDIPT (CDP-diacylglycerol--inositol 3-phosphatidyltransferase)
- SLC27A1 (solute carrier family 27 member 1)
- PRKD1 (protein kinase D1)
- RASGRP2 (RAS guanyl releasing protein 2)
